ENOX1
Homo sapiens, miEAA, miRTarBase mature

microRNAs (8):
hsa-miR-5692a, hsa-miR-2681-5p, hsa-miR-5692c, hsa-miR-526b-5p, hsa-miR-599, hsa-miR-26b-5p, hsa-miR-3161, hsa-miR-5692b
